GO term: regulation of cell projection organization
Species: Sus scrofa
Database: Gene Ontology annotations
Description: Any process that modulates the frequency, rate or extent of a process involved in the formation, arrangement of constituent parts, or disassembly of cell projections.
Identifier: GO:0031344
Synonyms: regulation of cell projection organisation
Parent terms: is a regulation of cellular component organization
Regulates: regulates cell projection organization
Child terms with annotated genes: negative regulation of cell projection organization (71); positive regulation of cell projection organization (151); regulation of cell projection assembly (130); regulation of plasma membrane bounded cell projection organization (307); regulation of neuron projection arborization (5)
Aspect: biological process
Further genes annotated only to more specific terms: 309
Evidence codes: IBA biological aspect of ancestor; IEA electronic annotation

Genes annotated directly (3):
- MACF1 (microtubule actin crosslinking factor 1): involved in, IEA
- SEMA4D (semaphorin 4D): involved in, IEA
- ERMN (ermin): involved in, IBA; IEA

Genes annotated directly: involved in, IBA (4):
- ARAP1 (ArfGAP with RhoGAP domain, ankyrin repeat and PH domain 1)
- CIMAP3 (ciliary microtubule associated protein 3)
- LOC100523736 (ciliary microtubule-associated protein 3)
- LRRK2 (leucine rich repeat kinase 2)
